# ZNF44 (zinc finger protein 44)

Organism: Homo sapiens
Source: ChEA3 tissue library, brain
Content: genes co-expressed with the factor in samples of this tissue

Co-expressed genes (300):
RP5-908D6.1, RP11-781M16.1, KCNMB2, LLNLF-18A12.1, EI24P4, GLTPP1, ZNF630, PGA5, RP11-420A21.1, PSMA2P2, CPA2, TMCO2, HDGFP1, CCR9, OR8S1, CHURC1, RP11-974F13.1, RP11-539G18.1, LDHAL6CP, SYNCRIP, CEP41, LECT2, EML1, DPH5, RASGEF1B,
ATP8A2P3, MOB4, RP11-460G11.2, FYB2, CACNA2D3, AC131263.1, AKR1B15, CFAP69, WDPCP, SRP68P3, MRPL45, PCDHB11, PATE2, LCLAT1, ZNF662, F2RL3, ASAH1, PARP15, ASTN2, RAD50, CYSLTR1, ESR1, REXO1L1P, LDHAL6A, AL136097.1,
RPAP2, TIGD1, RP11-318C24.1, ZC3H11D, RP11-278L15.6, NAV3, AL590235.1, MIPOL1, DDX5, SIGLEC1, IQCF3, TMEM87A, ING4, RP5-1000K24.2, AP002962.1, AC073333.1, RP11-153M7.3, TPST1, HTN1, RP11-187E13.3, SLC25A34, CD300LD, KCNE4, SEMA4A, GSPT2,
USP33, TMEM212, OPHN1, SOD2, FRK, LINC02898, CAPN13, ASB3, KLRD1, AASDHPPT, PPP1R12A, RP11-44F14.1, SIAH3, RINL, VNN3P, PGA4, KYNU, PRLHR, TMEM182, RP11-93K22.1, KCNV1, XKR9, ARHGAP15, ZNF471, TRPV3,
BLOC1S6, ZNF439, CSPG4P12, GVQW1, ELOA, LLNLR-285B5.1, KLRK1, SLC14A2, EYS, FBXO48, AIPL1, SFT2D2, SBDSP1, TECRL, THUMPD1, FSIP2, ZNF562, AC002429.5, RAD52, RP11-302B13.5, DLX5, RBBP4, PTBP2, GADL1, RPL21P28,
MTND5P25, ATP5F1CP1, ZNF619, EFHC1, AGO3, MAPK6P3, SPTLC3, TAF13P2, TPH2, ACSM2A, SAXO5, TFPI, ACTL11P, CTD-2554C21.2, SLC6A20, GRAMD4P3, PCMTD1, CEP95, HTRA4, GBP4, LGALS17A, ADCY10P1, FAM241A, CLN5, CCDC125,
ZNF292, ODF2L, LY9, RDH16, PDE6A, SAR1B, APOL4, EPPIN, FCRL5, MORC4, RGPD5, ZNF728, ATRX, FCN1, SPATA6L, SLC22A25, C2CD4A, SHISA9, POTEC, ZNF518B, KIAA0825, CDH12P2, PLA2G2D, NXNL2, MDM4,
SDHAP3, GSG1, TRAPPC3L, ANKRD30B, XAF1, TSC22D2, RPL29P12, PLA2G7, PCDHA4, RP11-749H20.3, TOGARAM2, PTGIR, AL023806.1, C4orf36, FKBP6, OTOA, WTAP, RP3-329A5.1, BORCS7, MCTP2, DNAJB7, ADH4, ZSCAN30, PRELID3B, PTGR3,
SLFN12L, HELB, ALPK1, ZC3HAV1L, ADAM28, CD200, CAPZA1, RP11-124L9.2, STRN3, PRRG4, SLC9A7P1, ATP10B, ANKRD36C, MYLK3, AC073065.3, GSTO2, RP1-76C18.1, LA16C-306E5.1, POLR2J3, MINDY3, GALR1, ORC4, THYN1, ANKRD36, CTB-167G5.6,
HBS1L, ABCC9, TCAF2, FAM228B, RP11-26C10.1, IGHV3-79, CYP1A2, ZKSCAN2, INTU, CFLAR, ZFC3H1, C4BPB, PHIP, AEBP2, NEMF, RASEF, IL12RB1, DLX2, NOPCHAP1, REV3L, RP11-568K15.1, MAB21L3, KDM6A, IKZF3, EIF3FP3,
OPRD1, NCF1, PPIP5K2, UBE2W, AC008072.1, SRSF6, NAIP, RP11-673C5.1, DNM1P51, RP11-307A17.2, REL, CCDC122, RBM6, ZNF789, SREK1, ERVW-1, GLRA1, CFAP54, DCLRE1C, EFCAB7, THOC2, HTN3, RP11-10O17.1, RP5-1063M23.3, SHPRH,
VPS13B, PSMA2, MBOAT2, CEP162, PHC3, RP11-526A4.1, LHFPL5, AP4B1, CYP3A5, PPIAP19, SULT1B1, ABCA9, CYP4B1, ZNF529, RP11-333E13.4, L2HGDH, ASB4, ZNF713, SLC35A3, RP11-536C10.3, IFT80, FAM76A, KLF8, MR1, ASCC1
